Organism: Homo sapiens
Source: GenCC gene-disease validity submissions

Genes (1):
- MFRP (membrane frizzled-related protein): moderate (autosomal recessive, Ambry Genetics); definitive (autosomal recessive, G2P) PMID:17167404 PMID:18554571

Disease: nanophthalmos 2
Identifier: MONDO:0012299
